PFOCR Pathways 2023
Organism: Homo sapiens
Source: Enrichr
Each entry lists genes read from a pathway figure of a published paper.

PMC6429987 F2: TFEB, IRGM2, NOD2, ULK1, IRGM, MTOR
PMC6430635 F5: MYD88, SNAP23, RAB27A, RAC1, SEC22B
PMC6430781 F5: MAFF, BCR, PIGS, ZFP36, MAFK, JUNB, RELB, CS
PMC6431727 F5: TEC, SYK, BTK, BLNK, NFATC1, PLCG2
PMC4596921 F1: ECSIT, STAT1, TRAF6, PGAM5, TNF, MLKL, SOD1, SOD2
PMC6433789 F3: FBXW7, HSF1, HTT, SSBP1, DHRS2, TAF4, MDM2
PMC6433803 F2: MAVS, DAXX, TRAF3, TRAF2, MAP3K14, RELB, ICAM1, NFKB2
PMC6433964 F3: RAD51, EXO1, XRCC4, ATM, LIG4, BRCA2, ATR
PMC4631758 F3: NRL, CRX, NR2E3, RORB, FOXN4, OTX2, RXRG, VSX2
PMC6435069 F1: C4B, C5, C7, TCN1, C4A, C2, CS, C3
PMC6435658 F7: ID1, HDAC1, FAS, BAX, FADD, TNF, SETD2, SMAD9
PMC4646251 F12: SRC, PKD1, ERBB4, NRG1, FYN, HBEGF, EGFR
PMC6436762 F9: PLK1, AKT1, CDK1, ECT2, PDK1, FOXM1
PMC6436804 F9: SET, SRC, MYC, MAPK3, MAPK1, PGR
PMC6437095 F2: SMAD3, SMAD2, LOX, FSHR, GC, SMAD7
PMC3135176 F2a: COL1A2, SMAD3, EGR1, SMAD4, ELK1
PMC4963802 F1: RNF43, APC, LRP6, LRP5, LGR6, LGR5, LGR4
PMC6437734 F8: MYD88, STAT4, IFNG, JAK3, JAK2
PMC6437734 F10: AICDA, IL4R, CD40, SCAP, CD69
PMC6437734 F12: SMAD3, CD4, CTLA4, ETS2, FOXP3
PMC6438456 F10: GSK3B, APC, MLST8, PTEN, RICTOR, ELK1, MTOR, EGFR
PMC6439804 F1: SMO, SAG, GLI2, MSC, GLI3
PMC6045948 F2: JUN, RASGRF1, SRF, MAPK3, MAPK1, ELK1
PMC6441107 F7: RB1, CDK6, CCNE2, CDK4, E2F1, CDK2, CDC25A
PMC5638116 F2: PCNA, SHH, CDK4, BAX, CDK1, CYP3A4, EGFR, IGF1R
PMC5615147 F2: JUN, KEAP1, SIAH2, ARNT, AHR
PMC4227186 F6: PIGF, MMP2, UCP2, ARNT, TFAM, AHR, MMP9, VEGFA
PMC6442683 F4: RHOA, EEF2K, TRIO, BDNF, PAM, EEF2, MTOR
PMC7449914 F7: HDAC3, TBK1, IRF3, CGAS, S100B
PMC6443908 F7: APOH, HAMP, TCF4, ELK1, TCF3
PMC6444613 F1: LMBRD1, MTRR, MMAB, MMAA, MTR, MMACHC, MMADHC
PMC6445045 F1: SP1, XBP1, SP2, ATF6, ATF4
PMC6445151 F4: SRC, UBA52-PS, CTNND1, UBC, UBB, UBA52, RPS27A, CBLL1
PMC7761947 F2: TRPM3, TRPM1, MTOR, CAMKK2, ATG13
PMC7326080 F2: TRADD, FADD, HMGB1, TNF, TRAF2, MLKL
PMC6448884 F5: MYD88, IL6, TRAF6, TNF, TRAF2, TLR4
PMC6449083 F10: RAD51, MND1, ATM, BRCA1, ATR
PMC6449645 F1: SRC, NEDD4, TAB2, TAB1, C2
PMC6450213 F5: SRC, PAK1, ELMO1, CRK, GRB2, DOCK2, ITK, TIAM1
PMC7563540 F2: TSG101, CD63, CD82, CD9, CD44
